Organism: Mus musculus
Source: Enrichr library MGI Mammalian Phenotype Level 4 2024
Set type: genes associated with a phenotype
Resource: http://www.informatics.jax.org/

Genes (87):
Abca1, Adipor2, Ahr, Akt1, Alkbh1, Alms1, Amhr2, Arid5b, Aspm, Atm, B4galnt1, Bmp4, Bmp8a, Bmp8b, Camk4, Cdc14a, Clcn2, Cnot7, Dcun1d1, Dnaja1, E2f1, Ehd1, Esr1, Faap20, Fanca,
Fancb, Fancc, Fanci, Fancm, Foxa3, Hip1, Hormad1, Hoxa10, Hsd17b4, Ing2, Kcnj6, Kif18a, Kiss1r, M1ap, Mad2l2, Mgat5b, Mir202, Mov10l1, Nf1, Nfe2l2, Nhlh2, Myc, Npc1, Nr0b1, Nr2c2,
Nr5a1, Orai1, Ovol1, Pcyt1b, Pin1, Pold3, Polg, Ppm1d, Pum2, Rad18, Ranbp9, Rara, Ret, Rnf8, Rxrb, Safb, Sgms1, Six5, Spast, Taf4b, Tasp1, Tbpl1, Thap4, Tinf2, Tssk3,
Usp1, Vip, Vipr2, Vrk1, Wdr11, Wwox, Xpa, Ybx3, Ythdf2, Zbtb16, Zfp296, ZNF384

Set: Seminiferous Tubule Degeneration MP:0001154
